# HOXB8 (homeobox B8) (part 1 of 2)

Organism: Homo sapiens
Source: GTRD 20.06
Method: at least one ChIP-seq meta-cluster of the factor in the promoter, -1000 to +100 bp from the transcription start site

Bound genes (4353):
AAAS, AADACP1, AADAT, AAGAB, AAK1, AARS2, AATF, ABCA10, ABCA15P, ABCA17P, ABCA3, ABCA5, ABCA6, ABCA7, ABCB8, ABCB9, ABCC10, ABCC11, ABCC3, ABCC5, ABCF2, ABHD12, ABHD13, ABHD2, ABHD3,
ABHD4, ABHD5, ABI2, ABL2, ABLIM1, ABRACL, ABT1, ABTB2, AC003102.1, AC003991.1, AC004160.1, AC004223.2, AC004231.3, AC004241.4, AC004477.3, AC004691.1, AC004771.4, AC004803.1, AC004839.2, AC004869.2, AC004870.2, AC004895.1, AC004946.2, AC005280.1, AC005381.1,
AC005908.2, AC005920.1, AC005920.4, AC006146.1, AC006159.2, AC006238.1, AC006449.6, AC007250.1, AC007786.2, AC007881.3, AC008080.3, AC008083.3, AC008083.4, AC008280.3, AC008641.1, AC008763.1, AC008840.1, AC009086.2, AC009093.6, AC009120.5, AC009127.1, AC009269.3, AC009486.1, AC009509.2, AC009831.1,
AC010186.3, AC010198.1, AC010201.1, AC010307.3, AC010333.3, AC010504.1, AC010547.2, AC010761.2, AC010761.6, AC010834.1, AC010976.1, AC011468.5, AC011518.1, AC011601.1, AC011731.1, AC011773.1, AC012368.1, AC012409.1, AC012409.4, AC013472.2, AC013549.3, AC013553.3, AC013565.3, AC013652.2, AC013726.1,
AC015819.2, AC015871.4, AC015911.2, AC016831.1, AC018521.3, AC018607.1, AC018926.2, AC019254.1, AC020743.3, AC020765.2, AC020910.5, AC021016.3, AC021237.1, AC021483.2, AC021549.1, AC021594.2, AC022182.1, AC022509.4, AC024132.1, AC024475.1, AC024575.1, AC025048.1, AC025465.1, AC025741.1, AC026316.2,
AC026320.1, AC026471.1, AC026691.1, AC026770.1, AC026803.2, AC027237.4, AC027279.2, AC027307.1, AC036101.1, AC053503.5, AC064801.1, AC067747.1, AC068389.2, AC068700.1, AC073263.2, AC073283.2, AC073288.2, AC073530.1, AC074050.2, AC078802.1, AC079352.1, AC079414.3, AC079598.1, AC079801.1, AC079949.1,
AC079949.2, AC083843.2, AC084082.1, AC084346.1, AC087286.4, AC087501.1, AC087623.2, AC087721.1, AC087752.3, AC090679.2, AC091062.1, AC091564.6, AC091820.2, AC092140.1, AC092171.4, AC092611.2, AC092675.1, AC093249.2, AC093277.1, AC093843.1, AC095057.2, AC096920.1, AC098934.4, AC099541.1, AC100830.2,
AC103724.3, AC104187.1, AC104534.1, AC104803.1, AC106037.3, AC106791.2, AC108066.1, AC108134.2, AC108488.1, AC110769.2, AC112219.2, AC113167.1, AC114489.1, AC123595.1, AC123595.2, AC124067.4, AC124276.1, AC125603.3, AC125613.1, AC126696.1, AC128709.1, AC129807.1, AC131235.3, AC135050.5, AC138393.3,
AC138932.5, AC142472.1, AC145207.2, AC231533.1, AC233976.1, AC233992.3, AC239800.2, AC243585.1, AC243585.2, AC243965.2, AC244250.1, AC245014.1, ACAA2, ACADVL, ACBD4, ACIN1, ACKR2, ACOT2, ACOT7, ACP2, ACP3, ACP5, ACRBP, ACSF3, ACSL1,
ACTL6A, ACTN3, ACTR3, ACTRT3, ACVRL1, ADAM10, ADAM15, ADAM28, ADAMTS7P4, ADAMTSL5, ADAR, ADCY7, ADCY9, ADD1, ADD3, ADGRA3, ADGRE5, ADGRF1, ADGRF4, ADGRG1, ADGRG7, ADGRL1, ADGRL2, ADH1C, ADH5,
ADNP, ADNP-AS1, ADO, ADTRP, AF064860.1, AF107885.2, AF123462.1, AF274854.1, AFAP1, AFF1, AFF4, AFF4-DT, AFG2A, AGBL5, AGBL5-AS1, AGFG1, AGL, AGO3, AGPAT3, AGPAT4, AGPS, AGPS-DT, AHCYL2, AHI1, AHNAK,
AHSA2P, AIF1, AIFM1, AIG1, AJ003147.2, AJ239322.2, AJUBA, AK1, AK2, AK4, AK5, AKAP1, AKAP10, AKAP13, AKAP2, AKAP7, AKAP9, AKR1C4, AKR1D1, AKR1E2, AKT3, AL021368.1, AL022313.2, AL031600.2, AL033384.1,
AL034349.1, AL049648.1, AL049651.2, AL078645.1, AL080276.2, AL109741.3, AL109930.1, AL109945.1, AL117378.2, AL121761.1, AL121790.2, AL132712.1, AL132857.1, AL133343.1, AL133410.1, AL135934.1, AL136131.3, AL136164.4, AL136298.1, AL136985.2, AL137003.2, AL137071.1, AL137802.2, AL137856.1, AL138762.1,
AL139286.2, AL157392.3, AL157904.1, AL158151.3, AL158817.1, AL158847.1, AL160004.1, AL160006.1, AL161668.1, AL161756.1, AL161937.1, AL161938.1, AL162231.2, AL162431.1, AL352984.1, AL353651.1, AL353708.1, AL355075.3, AL355076.2, AL355112.1, AL356310.1, AL356414.1, AL356859.1, AL359979.1, AL360268.1,
AL365205.4, AL390728.5, AL392048.1, AL445123.1, AL445685.1, AL451042.1, AL451085.1, AL513324.1, AL591030.1, AL592071.1, AL645941.1, AL669970.2, ALDH18A1, ALDH1A2, ALDH1A3-AS1, ALG10B, ALG2, ALG5, ALG9, ALKBH1, ALMS1, ALS2, AMDHD2, AMFR, AMN1,
AMPD3, AMZ2P1, ANAPC2, ANAPC4, ANG, ANGPT1, ANGPTL1, ANGPTL3, ANK1, ANK3, ANKDD1B, ANKIB1, ANKRA2, ANKRD1, ANKRD17, ANKRD17-DT, ANKRD34A, ANKRD34C-AS1, ANKRD44, ANKRD55, ANKRD55-AS1, ANO10, ANO3, ANO8, ANP32A,
ANTXR1, ANTXR2, ANXA10, ANXA11, ANXA2, ANXA4, ANXA6, AOAH, AOPEP, AOX1, AP000254.2, AP000547.3, AP000769.2, AP000944.1, AP001107.3, AP001178.1, AP001267.4, AP001330.4, AP001363.2, AP001432.1, AP003064.2, AP003498.1, AP005137.2, AP005264.1, AP005329.3,
AP005432.2, AP005899.1, AP1AR, AP1G1, AP1M1, AP1S2, AP2M1, AP3B1, AP3D1, AP3M1, AP3M2, AP3S1, AP3S2, AP5M1, APC, APC2, APIP, APOBEC3A, APOH, APOO, APOOL, APPL1, AQP10, AQP5, AQP5-AS1,
ARAP2, AREG, ARF1, ARF5, ARFGAP3, ARFRP1, ARHGAP1, ARHGAP10, ARHGAP27, ARHGAP32, ARHGAP45, ARHGAP9, ARHGDIA, ARHGEF2, ARHGEF28, ARHGEF38, ARID1A, ARID5B, ARIH1, ARL14EP, ARL15, ARL16, ARL5B, ARL6IP5, ARMC10,
ARNT, ARPC2, ARSB, ART1, ASB16-AS1, ASB2, ASCC1, ASCC3, ASF1B, ASIC1, ASIC4, ASPH, ASPHD1, ASPSCR1, ASTN2, ATAD2, ATAD3A, ATF2, ATF3, ATF5, ATF6, ATF6-DT, ATG101, ATG12, ATG13,
ATG4B, ATG4D, ATL3, ATMIN, ATOSA, ATOSB, ATP10D, ATP11B, ATP2A1-AS1, ATP2B4, ATP2C1, ATP5F1C, ATP5MC1, ATP6V0A1, ATP6V0A2, ATP6V1D, ATP6V1G1, ATP9B, ATRNL1, ATXN10, AUP1, AUTS2, AVEN, AVIL, AXL,
B3GALNT2, B3GALT5-AS1, B3GAT3, B4GALT1, B4GALT5, B9D1, BAALC, BACH2, BAG3, BAG4, BAIAP2, BANF1, BANK1, BARD1, BARHL1, BARX2, BAX, BAZ1A, BAZ2A, BBLN, BBOX1, BBS12, BBS7, BBS9, BBX,
BCAP29, BCAR3, BCKDK, BCL2, BCL2L15, BCL2L2, BCL2L2-PABPN1, BCL3, BCL7B, BCRP3, BDH1, BECN1, BET1L, BFSP1, BHLHE40, BHLHE40-AS1, BICD1-AS1, BICRAL, BIN1, BIRC3, BLACAT1, BLCAP, BLTP1, BMF, BMP4,
BMS1, BNC2, BNIP1, BNIP2, BPIFC, BPTF, BRCA1, BRCA2, BRD1, BRD2, BRI3BP, BRMS1L, BRWD1, BTBD7, BTG3, BTN2A3P, BTN3A3, BTNL12P, BUD23, BX284668.6, BZW1, BZW1-AS1, C10orf90, C10orf95-AS1, C11orf21,
C11orf68, C12orf75-AS1, C14orf119, C16orf95, C17orf67, C19orf47, C19orf73, C1GALT1, C1orf105, C1orf116, C1orf21, C1orf74, C1RL, C1S, C20orf141, C2CD2L, C2CD3, C2orf92, C3, C3orf36, C3orf49, C4orf36, C4orf51, C5orf47, C5orf52,
C6orf120, C6orf47, C6orf89, CAB39, CAB39L, CABIN1, CACHD1, CACNA1A, CACNB1, CADM1, CALCOCO1, CALM2, CANT1, CAPN2, CAPN5, CAPNS1, CAPNS1P1, CAPRIN2, CAPZA1, CAPZA2, CARD10, CARD6, CARD8-AS1, CARHSP1, CARHSP1-DT,
CASC3, CASD1, CASK, CASP2, CASP4, CASP5, CASS4, CASTOR3P, CBFA2T2, CBFA2T3, CBLB, CBR4, CBX4, CBX6, CBX8, CC2D2B, CCDC106, CCDC107, CCDC124, CCDC125, CCDC152, CCDC158, CCDC159, CCDC162P, CCDC171,
CCDC186, CCDC192, CCDC195, CCDC198, CCDC3, CCDC69, CCDC77, CCDC80, CCDC82, CCDC83, CCDC87, CCDC88A, CCHCR1, CCNC, CCND3, CCNE2, CCNG1, CCNG2, CCNI, CCNJL, CCNY, CCS, CCSAP, CCT3, CCT6A,
CCT8, CD109-AS1, CD226, CD33, CD44, CD47, CD55, CD59, CD63, CD63-AS1, CD70, CD82, CD99P1, CDAN1, CDC20, CDC25A, CDC42BPA, CDCA2, CDCA7, CDH10, CDH17, CDH23-AS1, CDH24, CDIN1, CDK12,
CDK17, CDK18, CDK19, CDK5, CDK5RAP1, CDKL1, CDKN1A, CDKN2C, CDPF1, CEACAM1, CEBPG, CELF1, CENPB, CENPH, CENPO, CENPU, CEP170, CEP19, CEP350, CEP57, CEP85L, CEP95, CEPT1, CFAP251, CFAP298,
CFAP52, CFAP73, CFDP1, CFI, CFL1P1, CFLAR, CFLAR-AS1, CFP, CHAC1, CHAF1A, CHAF1B, CHCHD2P1, CHCHD3, CHCHD4, CHCT1, CHD1, CHD2, CHD9, CHEK2, CHFR, CHILL1, CHKA, CHMP4B, CHN2, CHP1,
CHRDL2, CHRNG, CHST11, CIAO2A, CIAO3, CIC, CIDECP1, CILP, CIP2A, CIT, CKLF, CKLF-CMTM1, CKS1B, CLCN3, CLCN4, CLDN10, CLDN14-AS1, CLDN7, CLEC12A, CLEC16A, CLEC2B, CLEC4OP, CLIC1, CLIC2, CLIC3,
CLIC4, CLIP1, CLIP4, CLK1, CLK4, CLN8, CLPB, CLPX, CLTC, CLTCL1, CLU, CMBL, CMPK2, CNIH3, CNKSR2, CNOT11, CNOT12, CNPPD1, CNTNAP2, CNTRL, COASY, COG5, COL17A1, COL4A5, COL4A6,
COLEC10, COMMD1, COMMD3, COMMD3-BMI1, COMMD4, COMMD7, COMMD8, COMTD1, COPS7A, COPZ1, COQ8B, CORIN-AS1, CORO1C, CORO1CP1, COX16, COX6A1, COX7A2, COX7A2L, COXFA4, CPA4, CPA5, CPB2-AS1, CPEB4, CPLX2, CPM,
CPNE7, CPOX, CPSF1, CPSF2, CPT1A, CPXM1, CREB3L1, CREB3L2, CREB5, CREBL2, CREBZF, CRIPT, CRKL, CRPPA, CRPPA-AS1, CRTAP, CRY2, CRYBG1, CRYBG2, CRYGS, CRYZL1, CRYZL2P-SEC16B, CSF2, CSGALNACT1, CSGALNACT1-AS1,
CSGALNACT2-DT, CSHL1, CSNK1A1, CSNK1E, CSNK1G1, CSTF2T, CSTF3, CSTF3-DT, CTDSP1, CTDSPL2, CTNNBIP1, CTNND1, CTPS1, CTSB, CTTN, CTTNBP2, CTTNBP2NL, CTU2, CUEDC1, CUL3, CUL7, CUX1, CWC22, CWF19L1, CXADR,
CXCL2, CXCL8, CXorf58, CYB561A3, CYB5R3, CYBA, CYFIP1, CYGB, CYP2B6, CYP2B7P, CYP2G1P, CYP3A5, CYP4B1, CYP4F3, CYTH1, DAB1, DAB2, DAD1, DAPP1, DARS1, DAZAP1, DBNDD2, DBNL, DCAF11, DCAF5,
DCAF8-DT, DCHS2, DCLRE1C, DCP1A, DCTN2, DCTN5, DCUN1D2, DDAH2, DDC-AS1, DDHD2, DDI2, DDIT4, DDIT4-AS1, DDX10, DDX11, DDX11-AS1, DDX17, DDX31, DDX41, DDX42, DDX47, DDX5, DDX59, DDX60, DDX60L,
DEDD, DEGS1, DENND10, DENND11, DENND2B, DENND3, DENND4C, DENND6A, DENND6A-DT, DENR, DEPDC4, DEPP1, DERA, DESI1, DESI2, DET1, DGCR8, DGKA, DGKD, DHCR7, DHCR7-DT, DHDDS, DHODH, DHRS1, DHRS13,
DHRS3, DHRS9, DHX40, DIAPH3, DIDO1, DIP2A, DIP2C-AS1, DIPK2A, DISC1, DIXDC1, DKC1, DKK1, DKKL1, DLAT, DLEU2, DLG4, DLGAP1-AS6, DLX1, DMAC2L, DMTF1, DMTF1-AS1, DMXL1, DMXL2, DNAH5, DNAH7,
DNAI1, DNAI4, DNAJB2, DNAJB4, DNAJC1, DNAJC11, DNAJC13, DNAJC25, DNAJC25-GNG10, DNAJC28, DNAJC30, DNHD1, DNMBP, DNMT3B, DNPH1, DOC2A, DOCK7, DOK3, DONSON, DPH5-DT, DPP3, DPP9, DPYD-AS1, DPYD-AS2, DPYSL2,
DR1, DRAP1, DRC9, DROSHA, DSG2, DST, DUSP21, DUSP23, DUSP4, DUT, DYM, DYNC1I2, DYNC2I1, DZANK1, DZIP1, DZIP1L, DZIP3, E2F3, E2F5, EAF2, EARS2, EBAG9, EBLN3P, ECE1, ECHDC1,
ECT2, EDEM1, EDEM3, EDN1, EDRF1-DT, EEA1, EEF1A1, EEF1AKMT2, EEF2K, EFCAB11, EFCAB13, EFCAB14, EFCAB7, EFHC1, EFHD1, EFNA4, EFNA4-EFNA3, EFNA5, EFR3B, EGF, EGFL7, EGFLAM-AS4, EGOT, EHBP1L1, EHD1,
EHD4, EHF, EHMT1, EIF1, EIF1AD, EIF2B3, EIF2B5, EIF2S1, EIF2S3, EIF3A, EIF3E, EIF4A1P6, EIF4E2, EIF4G2, EIF4G3, EIF4H, EIF5A2, EIPR1, ELAC1, ELF2, ELK4, ELL2, ELMO1, ELOA, ELOBP4,
ELOVL1, ELP3, EMC2, EMC3, EMC4, EML2, EML3, EML6, EMP1, EN2-DT, ENAH, ENC1, ENDOD1, ENDOV, ENKUR, ENOSF1, ENSG00000004866, ENSG00000100101, ENSG00000124224, ENSG00000124593, ENSG00000137843, ENSG00000139323, ENSG00000146147, ENSG00000151327, ENSG00000156273,
ENSG00000158747, ENSG00000159216, ENSG00000169084, ENSG00000176124, ENSG00000176700, ENSG00000177803, ENSG00000177822, ENSG00000177855, ENSG00000178636, ENSG00000179038, ENSG00000179101, ENSG00000181355, ENSG00000181741, ENSG00000182230, ENSG00000182621, ENSG00000187534, ENSG00000196605, ENSG00000196826, ENSG00000197099, ENSG00000197182, ENSG00000198106, ENSG00000199927, ENSG00000202360, ENSG00000203441, ENSG00000203497,
ENSG00000203804, ENSG00000204055, ENSG00000204529, ENSG00000204709, ENSG00000205464, ENSG00000206828, ENSG00000213050, ENSG00000213118, ENSG00000213310, ENSG00000213376, ENSG00000213440, ENSG00000213642, ENSG00000213981, ENSG00000214111, ENSG00000215154, ENSG00000215286, ENSG00000215878, ENSG00000218180, ENSG00000219491, ENSG00000221042, ENSG00000223117, ENSG00000223745, ENSG00000223984, ENSG00000224063, ENSG00000224086,
ENSG00000224167, ENSG00000224311, ENSG00000224611, ENSG00000224669, ENSG00000224727, ENSG00000224786, ENSG00000224897, ENSG00000224933, ENSG00000225082, ENSG00000225173, ENSG00000225336, ENSG00000225402, ENSG00000225422, ENSG00000225511, ENSG00000225513, ENSG00000225727, ENSG00000225760, ENSG00000225935, ENSG00000225978, ENSG00000226133, ENSG00000226212, ENSG00000226330, ENSG00000226419, ENSG00000226441, ENSG00000226472,
ENSG00000226580, ENSG00000226652, ENSG00000226659, ENSG00000226702, ENSG00000226803, ENSG00000227014, ENSG00000227036, ENSG00000227248, ENSG00000227543, ENSG00000227702, ENSG00000227706, ENSG00000228027, ENSG00000228043, ENSG00000228169, ENSG00000228175, ENSG00000228215, ENSG00000228225, ENSG00000228242, ENSG00000228288, ENSG00000228437, ENSG00000228667, ENSG00000228839, ENSG00000229097, ENSG00000229251, ENSG00000229407,
ENSG00000229539, ENSG00000229582, ENSG00000229862, ENSG00000229988, ENSG00000230021, ENSG00000230300, ENSG00000230310, ENSG00000230385, ENSG00000230438, ENSG00000230457, ENSG00000230682, ENSG00000230731, ENSG00000230757, ENSG00000230955, ENSG00000231170, ENSG00000231210, ENSG00000231294, ENSG00000231726, ENSG00000231840, ENSG00000232022, ENSG00000232115, ENSG00000232465, ENSG00000232554, ENSG00000232627, ENSG00000232734,
ENSG00000232912, ENSG00000233246, ENSG00000233396, ENSG00000233405, ENSG00000233711, ENSG00000233723, ENSG00000233805, ENSG00000233858, ENSG00000233868, ENSG00000233885, ENSG00000234233, ENSG00000234336, ENSG00000234569, ENSG00000234636, ENSG00000234784, ENSG00000234925, ENSG00000234931, ENSG00000234967, ENSG00000235035, ENSG00000235050, ENSG00000235083, ENSG00000235084, ENSG00000235352, ENSG00000235354, ENSG00000235386,
ENSG00000235494, ENSG00000235522, ENSG00000235586, ENSG00000235945, ENSG00000236200, ENSG00000236420, ENSG00000236617, ENSG00000236643, ENSG00000236751, ENSG00000236770, ENSG00000236790, ENSG00000237004, ENSG00000237194, ENSG00000237301, ENSG00000237499, ENSG00000237704, ENSG00000237705, ENSG00000237923, ENSG00000237945, ENSG00000238132, ENSG00000238220, ENSG00000238266, ENSG00000239523, ENSG00000239941, ENSG00000239944,
ENSG00000240063, ENSG00000240216, ENSG00000240766, ENSG00000240869, ENSG00000241305, ENSG00000241383, ENSG00000241690, ENSG00000241888, ENSG00000241990, ENSG00000242152, ENSG00000242154, ENSG00000242337, ENSG00000242531, ENSG00000242770, ENSG00000243193, ENSG00000243243, ENSG00000243280, ENSG00000243832, ENSG00000244167, ENSG00000244247, ENSG00000244513, ENSG00000244619, ENSG00000244730, ENSG00000245526, ENSG00000245750,
ENSG00000245904, ENSG00000246095, ENSG00000246323, ENSG00000246560, ENSG00000247324, ENSG00000247844, ENSG00000248161, ENSG00000248288, ENSG00000248510, ENSG00000248764, ENSG00000248807, ENSG00000248884, ENSG00000249307, ENSG00000249406, ENSG00000249407, ENSG00000249494, ENSG00000249515, ENSG00000249738, ENSG00000249740, ENSG00000249772, ENSG00000249934, ENSG00000249956, ENSG00000250244, ENSG00000250522, ENSG00000250629,
ENSG00000250658, ENSG00000250762, ENSG00000250910, ENSG00000250929, ENSG00000250938, ENSG00000251301, ENSG00000251445, ENSG00000251535, ENSG00000251682, ENSG00000251802, ENSG00000253111, ENSG00000253227, ENSG00000253257, ENSG00000253258, ENSG00000253290, ENSG00000253394, ENSG00000253477, ENSG00000253552, ENSG00000253615, ENSG00000253822, ENSG00000254124, ENSG00000254328, ENSG00000254552, ENSG00000254553, ENSG00000254638,
ENSG00000254699, ENSG00000254952, ENSG00000254979, ENSG00000255166, ENSG00000255188, ENSG00000255207, ENSG00000255292, ENSG00000255517, ENSG00000255730, ENSG00000255968, ENSG00000256007, ENSG00000256073, ENSG00000256664, ENSG00000256742, ENSG00000256950, ENSG00000256966, ENSG00000257065, ENSG00000257135, ENSG00000257169, ENSG00000257221, ENSG00000257252, ENSG00000257345, ENSG00000257379, ENSG00000257488, ENSG00000257800,
ENSG00000257818, ENSG00000258017, ENSG00000258117, ENSG00000258175, ENSG00000258623, ENSG00000258653, ENSG00000258711, ENSG00000258728, ENSG00000258790, ENSG00000258881, ENSG00000258957, ENSG00000259003, ENSG00000259238, ENSG00000259242, ENSG00000259251, ENSG00000259380, ENSG00000259595, ENSG00000259608, ENSG00000259641, ENSG00000259709, ENSG00000260000, ENSG00000260018, ENSG00000260350, ENSG00000260475, ENSG00000260493,
ENSG00000260498, ENSG00000260624, ENSG00000260669, ENSG00000260828, ENSG00000260874, ENSG00000261047, ENSG00000261423, ENSG00000261553, ENSG00000261635, ENSG00000262001, ENSG00000262302, ENSG00000262587, ENSG00000262879, ENSG00000263212, ENSG00000263293, ENSG00000263370, ENSG00000263917, ENSG00000264057, ENSG00000264187, ENSG00000264538, ENSG00000265451, ENSG00000265888, ENSG00000266296, ENSG00000266575, ENSG00000267001,
ENSG00000267002, ENSG00000267340, ENSG00000267360, ENSG00000267375, ENSG00000267395, ENSG00000267446, ENSG00000267699, ENSG00000267764, ENSG00000267986, ENSG00000268133, ENSG00000268744, ENSG00000268750, ENSG00000268870, ENSG00000268991, ENSG00000269580, ENSG00000269637, ENSG00000269749, ENSG00000270269, ENSG00000270423, ENSG00000270620, ENSG00000270714, ENSG00000270811, ENSG00000270868, ENSG00000270954, ENSG00000270982,
ENSG00000271177, ENSG00000271361, ENSG00000271430, ENSG00000271741, ENSG00000271784, ENSG00000271849, ENSG00000271855, ENSG00000271980, ENSG00000272154, ENSG00000272172, ENSG00000272192, ENSG00000272274, ENSG00000272476, ENSG00000272562, ENSG00000272888, ENSG00000272967, ENSG00000273015, ENSG00000273154, ENSG00000273269, ENSG00000273407, ENSG00000273537, ENSG00000273654, ENSG00000273677, ENSG00000273712, ENSG00000274322,
ENSG00000274500, ENSG00000274760, ENSG00000275359, ENSG00000275613, ENSG00000275646, ENSG00000275839, ENSG00000275919, ENSG00000276089, ENSG00000277444, ENSG00000277981, ENSG00000278045, ENSG00000278144, ENSG00000278217, ENSG00000278822, ENSG00000278863, ENSG00000278963, ENSG00000278987, ENSG00000278999, ENSG00000279022, ENSG00000279126, ENSG00000279164, ENSG00000279320, ENSG00000279343, ENSG00000279363, ENSG00000279419,
ENSG00000279431, ENSG00000279591, ENSG00000279650, ENSG00000279671, ENSG00000279692, ENSG00000279713, ENSG00000279742, ENSG00000279789, ENSG00000280139, ENSG00000280161, ENSG00000280187, ENSG00000280317, ENSG00000280326, ENSG00000280331, ENSG00000280364, ENSG00000280959, ENSG00000280987, ENSG00000281608, ENSG00000283132, ENSG00000283219, ENSG00000283299, ENSG00000283485, ENSG00000283619, ENTPD5, ENTREP2,
EOGT, EPB41, EPB41L4A, EPB41L5, EPCAM, EPDR1, EPHA4, EPHB4, EPM2A-DT, EPM2AIP1, EPN1, EPOP, EPOR, EPRS1, EPS15-AS1, EPS8, ERAP1, ERBB4, ERC1, ERCC1, ERG28, ERH, ERI2, ERLN, ERMAP,
ERP27, ERVE-5, ESCO1, ESD, ESPNL, ESRRA, ESS2, ETFA, ETNK1, ETNK1-DT, ETS1-AS1, ETS2, ETV2, ETV6, EVA1A-AS, EVI5, EVI5L, EWSR1, EXD2, EXOC3L2, EXOC5, EXOC6, EXOSC8, EXPH5, EYA4,
EYS, EZR-AS1, FAABTP, FAAP20, FABP5P5, FADS1, FAF2, FAH, FAHD1, FAHD2A, FAM107B, FAM110A, FAM111A, FAM111A-DT, FAM13A, FAM174B, FAM178B, FAM219A, FAM222B, FAM3C, FAM47E, FAM50A, FAM76B, FAM86DP, FAN1,
FANCA, FANCD2, FANCG, FANCI, FANCL, FANCM, FARP1, FARS2, FARS2-AS1, FASTKD4, FASTKD5, FAXDC2, FBF1, FBLL1, FBXL13, FBXL17, FBXL2, FBXL5, FBXO30, FBXO36, FBXO38, FBXO42, FBXO45, FBXO5, FBXW7,
FCGR2A, FCHO2, FCMR, FCRL2, FCRLA, FCSK, FDPS, FDPSP9, FDXR, FER1L4, FERMT2, FERMT3, FERRY3, FEZ2, FFAR2, FGB, FGD4, FGD6, FGF1, FGF14, FGF5, FGFRL1, FHAD1, FHL1P1, FHL2,
FHL3, FIZ1, FKBP14, FKBP1A, FKBP2, FKBP3, FKBP8, FLCN, FLG-AS1, FLOT1, FLT3LG, FLVCR1, FMN1, FMO3, FNBP1L, FNBP4, FNDC3B, FNTB, FOCAD, FOLH1, FOLR1, FOSL1, FOXC2, FOXJ3, FOXP1,
FOXP2, FOXRED2, FRMD4A, FRMD8, FRS3, FRYL, FSAF1, FSTL4, FTO, FUCA2, FURIN, FUT1, FUT4, FUT8, FUZ, FXR1, FXYD6-AS1, FYCO1, FZD1, FZD2, FZR1, G3BP2, GAA, GABARAPL1, GABBR1,
GAD1, GADD45A, GALC, GALE, GALK2, GALNS, GALNT12, GALNT5, GALNT7, GALT, GAN, GARRE1, GART, GAS5, GAS7, GATA5, GATAD1, GATAD2A, GBA1, GBE1, GBP1P1, GCK, GCNT1, GCNT2, GCNT3,
GCSAML, GDA, GDE1, GDF11, GDF15, GEMIN2, GEMIN8, GFER, GFM1, GFM2, GFOD1, GFOD2, GGCX, GH1, GHRHR, GIMAP5, GINM1, GIPC1, GIPR, GIRGL, GIT1, GIT2, GJC1, GK, GLB1,
GLE1, GLIDR, GLIPR1L1, GLIPR1L2, GLIS3, GLRA1, GLRX, GLRX2, GLRX3, GLT8D2, GLUL, GLYATL1, GM2A, GMDS, GMDS-DT, GMPPA, GNA15-DT, GNAI2, GNAL, GNB2, GNB4, GNB5, GNG12-AS1, GNG5, GNRH1,
GOLGA2P5, GOLGA7, GOLGA8A, GOLM1, GOLT1B, GON4L, GON7, GORASP2, GOT1, GP6, GPBP1, GPCPD1, GPHN, GPI, GPR107, GPR141, GPR143, GPR146, GPR160, GPR183, GPR4, GPR78, GPRC5C, GPRC5D-AS1, GPX3,
GRAMD2B, GRAP2, GRB2, GRIA2, GRID1-AS2, GRIK1-AS3, GRIP1, GRK2, GRPEL2, GRWD1, GSAP, GSE1, GSN, GSTCD, GSTP1, GTF2A2, GTF3C2-AS2, GTF3C4, GTPBP3, GTPBP4, GTPBP8, GTSF1, GUK1, GYPA, GYPE,
GYS1, GZF1, H2AC21, H2BC26, H3-3A, H3-3B, H3C4, H3C5P, H3C6, H3P9, HABP2, HACD1, HACD2, HAGH, HAGLR, HAR1B, HAS2, HAVCR2, HAX1, HBS1L, HCFC2, HCG20, HCG27, HCN3, HCP5,
HDAC5, HDAC6, HDAC8, HDAC9, HDGFL3, HDX, HEBP2, HECTD3, HECTD4, HECW2-AS1, HEG1, HELLS, HELZ, HEMK1, HEMK2, HEPACAM2, HERC1, HERC2P2, HERC5, HES1, HEXIM1, HGD, HHEX, HHIP, HIBCH,
HIF1A, HIF3A, HILPDA, HINT2, HIP1R, HIRA, HIST1H3B, HIST2H2BB, HIVEP3, HJURP, HJV, HK1, HLA-DMA, HLA-V, HLTF-AS1, HM13-AS1, HMBS, HMCN1, HMGA1, HMGB3, HMGCL, HMGCR, HMGN1P33, HMGN2, HMGN2P26,
HMGN4, HMGXB3, HMX3, HNF4A, HNF4G, HNMT, HNRNPA1, HNRNPC, HNRNPD, HNRNPF, HNRNPH3, HNRNPLL, HOMER2, HOMEZ, HOOK2, HOXA5, HOXA6, HOXB6, HOXB8, HOXB9, HP1BP3, HPGD, HROB, HS3ST1, HSD17B2
